Organism: Mus musculus
Source: Gene Ontology annotations
Aspect: biological process
Evidence codes: IBA biological aspect of ancestor; IDA direct assay; IEA electronic annotation; IGI genetic interaction; IMP mutant phenotype; ISO sequence orthology

Genes annotated directly (9):
- Bank1 (B cell scaffold protein with ankyrin repeats 1): acts upstream of or within, IGI with Cd40 PMID:16546095 | involved in, IBA
- Btk (Bruton agammaglobulinemia tyrosine kinase): involved in, ISO; IEA
- Fas (Fas cell surface death receptor): acts upstream of or within, IMP PMID:6610701
- Foxj1 (forkhead box J1): involved in, IMP PMID:16002694
- Inpp5d (inositol polyphosphate-5-phosphatase D): acts upstream of or within, IMP PMID:10704460
- Laptm5 (lysosomal-associated protein transmembrane 5): involved in, IMP (occurs in splenocyte) PMID:20519653
- Samsn1 (SAM domain, SH3 domain and nuclear localization signals, 1): involved in, IMP PMID:19923443; IBA
- Tbc1d10c (TBC1 domain family, member 10c): acts upstream of or within, IGI with Tlr9 (occurs in B cell; negatively regulates B cell activation) PMID:23109291; IMP PMID:23109291
- Tnfaip3 (tumor necrosis factor, alpha-induced protein 3): involved in, IDA PMID:21088135

Further genes annotated to more specific terms (26):
Btla Pawr Pkn1 Sfrp1 Tnfrsf21 Cd24a Atm Hmgb3 Tnfrsf13b Ctla4 Prdm1 Cd300a Rc3h1 Casp3 Lilrb4a Bcl6 Cdkn2a Flt3 Il10 Fcgr2b Foxp3 Ndfip1 Lyn Tyrobp Parp3
Id2

GO term: negative regulation of B cell activation
Any process that stops, prevents, or reduces the frequency, rate or extent of B cell activation.
Identifier: GO:0050869
Synonyms: down regulation of B cell activation; down-regulation of B cell activation; downregulation of B cell activation; negative regulation of B lymphocyte activation; negative regulation of B-cell activation; negative regulation of B-lymphocyte activation
Parent terms: is a regulation of B cell activation; is a negative regulation of lymphocyte activation
Regulates: negatively regulates B cell activation
Child terms with annotated genes: negative regulation of B cell proliferation (19); negative regulation of B cell differentiation (5); negative regulation of isotype switching (4)
